GO term: bitter taste receptor activity
Species: Macaca mulatta
Database: Gene Ontology annotations
Description: Combining with soluble bitter compounds to initiate a change in cell activity. These receptors are responsible for the sense of bitter taste.
Identifier: GO:0033038
Parent terms: is a taste receptor activity
Aspect: molecular function
Evidence codes: IBA biological aspect of ancestor; IEA electronic annotation

Genes annotated directly: enables, IBA; IEA (19):
LOC704388, TAS2R8, TAS2R39, TAS2R14, LOC693513, TAS2R9, LOC694161, TAS2R1, TAS2R40, LOC693892, TAS2R7, TAS2R38, TAS2R13, TAS2R16, LOC693777, TAS2R46, TAS2R3, TAS2R4, TAS2R5

Genes annotated directly: enables, IEA (5):
- LOC693643 (taste receptor type 2 member 20)
- TAS2R60 (taste 2 receptor member 60)
- TAS2R10 (taste 2 receptor member 10)
- TAS2R41 (taste 2 receptor member 41)
- TAS2R42 (taste 2 receptor member 42)
